# nortriptyline CTD 00006426

Organism: Homo sapiens
Source: Enrichr library DSigDB
Set type: genes related to a drug: targets, kinase assay hits, perturbation signatures and literature links
Resource: http://tanlab.ucdenver.edu/DSigDB/DSigDBv1.0/

Genes (23):
ABCB1, ATXN2, CASP3, CASP7, CYP1A2, CYP2C8, CYP2D6, CYP3A4, CYP3A5, DRD1, GNB3, HTR2C, IL1A, IL6, KCNH2, PF4, PPBP, SLC22A2, SLC6A2, SLC6A4, TDP1, TNF, TP53
